Organism: Homo sapiens
Source: Harmonizome dataset Pathway Commons Protein-Protein Interactions
Set type: interacting protein
Association: protein-protein associations from low-throughput or high-throughput protein-protein interaction data
Measurement: association by data aggregation

Genes (758):
AASDHPPT, ABCF1, ABCF3, ACAD11, ACTB, ACTL6A, ACTN1, ACTN3, ACTR1A, ACTR2, ACTR3, ADNP, AFG2A, AHCYL2, AHNAK, AKAP11, AKAP8, AKAP9, ALKBH2, ANAPC1, ANAPC2, ANAPC5, ANAPC7, ANKFY1, ANKRD17,
ANLN, ANXA11, ANXA7, AP1B1, AP2A1, APP, ARCN1, ARFIP1, ARGLU1, ARHGEF1, ARHGEF2, ARID1A, ARPC2, ASB2, ATG2A, ATG7, AURKB, BAZ1A, BCAS2, BCLAF1, BICD1, BID, BRD2, BRD4, BRD7,
BRD8, BTAF1, BUB1, BUB1B, BUB3, BZW1, C11orf58, CAPG, CAPZA1, CARD10, CCAR1, CCDC106, CCNB1, CCT2, CCT3, CCT4, CCT5, CCT6A, CCT7, CCT8, CDC16, CDC20, CDC23, CDC27, CDC5L,
CDC73, CDK9, CDKN2AIP, CEP126, CGN, CHD1L, CHD8, CHEK1, CHERP, CHM, CKAP5, CLASP1, CLASP2, CLCF1, CLINT1, CLK3, CNN1, CNN3, CNOT1, CNOT10, CNOT12, CNOT3, COPA, COPB1, COPB2,
COPG1, COPG2, COPS5, CPSF2, CPSF3, CPSF6, CPSF7, CPT1A, CRMP1, CSE1L, CSNK2A1, CSNK2B, CSTF3, CTNNA1, CTNNB1, CTNND1, CTTN, CUL1, CWC15, CWC27, DCAF10, DCTN2, DDB1, DDX17, DDX19A,
DDX19B, DDX24, DDX39A, DDX39B, DDX3X, DDX41, DDX42, DDX47, DDX5, DDX50, DDX6, DEPDC7, DIAPH1, DIDO1, DLG1, DLG4, DLGAP4, DMAP1, DMWD, DNAJA1, DNAJC9, DNM1L, DNM2, DNTTIP1, DOCK5,
DOCK8, DRG1, DSP, DTYMK, DYNC1H1, DYNC1LI1, DYNC1LI2, ECT2, EDC4, EEF1A1, EEF1A2, EFTUD2, EHD1, EHD4, EHMT1, EIF2B4, EIF2D, EIF2S3, EIF3B, EIF3G, EIF3I, EIF4A1, EIF4A2, EIF4A3, EIF4G2,
EIF5B, ELAVL1, ELF2, ELP1, EME1, ENAH, EPB41L3, EPB41L5, EPPK1, EPS8L2, ERAL1, ERBIN, ERCC1, ERCC4, ERCC6L, ESR1, ESR2, ETF1, ETV6, EWSR1, EXOC2, EXOC4, EXOC5, EXOC7, EXOSC10,
FAF1, FAM120A, FANCD2, FANCI, FARSB, FASN, FEN1, FERMT1, FHOD1, FIP1L1, FKBP5, FLG, FLNB, FLNC, FMR1, FTO, FTSJ3, FUS, GAPDH, GATAD2A, GCN1, GEMIN4, GEMIN6, GFAP, GFM1,
GFM2, GID8, GIGYF1, GMPS, GNAS, GNB3, GNL2, GNL3, GNPAT, GOLGA3, GOLGA4, GOLGB1, GPATCH4, GPATCH8, GPHN, GPN3, GPS2, GSDME, GSN, GSPT1, GTF2I, GTF3C1, GTF3C2, GTF3C4, GTF3C5,
GTPBP1, GTPBP4, GULP1, GYS1, H1-2, HAUS7, HBS1L, HCFC1, HCFC2, HDAC1, HDAC2, HDLBP, HEATR4, HELLS, HIC2, HIP1R, HIRA, HLTF, HNRNPA2B1, HNRNPC, HNRNPF, HNRNPH1, HNRNPK, HNRNPM, HNRNPU,
HOXB9, HOXC9, HP1BP3, HR, HSP90AA1, HSP90AB1, HSP90B1, HSPA12A, HSPA5, HSPA6, HSPA8, HSPB1, HSPD1, HTATSF1, HUWE1, ILF2, INTS1, INTS3, INTS6, INTS8, IPO5, IPO7, IPO9, IQGAP1, ITPK1,
KANSL1, KATNAL2, KDM1A, KHDRBS1, KIF11, KIF21A, KIF2C, KIF4A, KNL1, KPNA1, KPNA2, KPNB1, KRI1, LAD1, LARP1, LARP7, LAS1L, LBR, LENG9, LIMS1, LMNA, LMO7, LONP1, LRRC40, LRRC59,
LRWD1, LYAR, MACF1, MAD1L1, MAGEE2, MAP2K4, MAP2K7, MAP7, MAPRE2, MARK2, MATR3, MDN1, MED1, MED12, MED12L, MED13, MED14, MED16, MED17, MED23, MED24, MED27, MED4, MELK, MEPCE,
MICU1, MIDEAS, MPP2, MRE11, MRPL15, MRPL41, MRPL44, MRPL45, MRPL58, MRPL9, MRPS11, MRPS15, MRPS16, MRPS2, MRPS21, MRPS22, MRPS27, MRPS31, MRPS5, MRPS9, MSH2, MSH3, MSH6, MTA2, MTA3,
MTREX, MUS81, MVP, MYBBP1A, MYH9, MYL6, MYLK2, MYO15B, MYO1C, MYO3B, NACC1, NAT10, NBN, NBPF8, NCAPD2, NCAPH, NCBP1, NCOA3, NCOR1, NDC80, NELFB, NF1, NFKB2, NIBAN2, NIPBL,
NONO, NOP53, NOP56, NPM1, NRDC, NRG1, NRIP1, NSF, NSUN5, NUDC, NUDT21, NUF2, NUP107, NUP155, NUP188, NUP205, NUP50, NUP93, ORC2, ORC3, OXSR1, PABPC1, PABPC1L, PABPC3, PABPC4,
PABPC5, PAK4, PARK7, PARP1, PARVA, PARVB, PBRM1, PCBP1, PCBP2, PCNT, PDCD2L, PDLIM7, PELO, PELP1, PES1, PEX5, PFKM, PFKP, PGAM5, PHGDH, PICALM, PIK3R4, PIN1, PKN2, PKP3,
PLEC, PLK1, PLRG1, PLS3, PNMA2, PNN, POLD1, POLR1C, POLR2G, POLR3D, POLR3E, PPFIA1, PPM1D, PPM1G, PPP1CA, PPP2R1A, PPP2R2C, PPP2R2D, PRCC, PRDX3, PRDX4, PREPL, PRKDC, PRKRA, PRMT1,
PROSER2, PRP4K, PRPF19, PRPF3, PRPF31, PRPF6, PRPF8, PRPH, PRRC2C, PSMB4, PSMC1, PSMC2, PSMC3, PSMC4, PSMC5, PSMC6, PSMD1, PSMD11, PSMD12, PSMD13, PSMD2, PSMD3, PSME3, PSME3IP1, PSTPIP2,
PTBP1, PTBP2, PTBP3, PTCD3, PUM1, RACGAP1, RACK1, RAD18, RAD50, RAD54L2, RALY, RANBP2, RANGAP1, RAVER1, RBBP4, RBBP5, RBBP6, RBBP7, RBM10, RBM14, RBM17, RBM25, RBM39, RBM4, RBM43,
RBM45, RBM47, RBM7, RBMX, RBMXL2, RCOR1, RFC2, RFC3, RFC4, RFC5, RFX1, RFX5, RIF1, RMDN3, RNF130, RNF138, RNF17, RNF32-DT, RNH1, ROCK2, RPF2, RPL13, RPL13AP3, RPL17, RPL18A,
RPL22, RPL23, RPL23A, RPL24, RPL29, RPL31, RPL32, RPL36, RPL36AL, RPL3L, RPL7, RPL7A, RPLP0, RPS11, RPS13, RPS16, RPS18, RPS24, RPS25, RPS26, RPS27L, RPS3, RPS4X, RPS4Y1, RPS6,
RPS6KA4, RPS6KB2, RPS7, RPS9, RRBP1, RRP12, RTCB, RUVBL1, RUVBL2, RXRB, SART1, SCAF8, SCN1A, SCRIB, SCYL2, SDE2, SEC23A, SEC24C, SEH1L, SENP3, SEPTIN9, SERBP1, SETX, SF3A1, SF3A2,
SF3A3, SF3B1, SF3B2, SF3B3, SFI1, SFPQ, SHC1, SHROOM3, SIN3A, SIPA1L2, SLC5A3, SLC7A6, SLX1B, SLX4, SLX4IP, SMARCA5, SMARCAD1, SMARCB1, SMARCC1, SMARCC2, SMARCD1, SMARCE1, SMC1A, SMC2, SMC3,
SMC4, SMCHD1, SMN2, SMTN, SNAPC4, SND1, SNRNP200, SNRNP40, SNRNP70, SNRPA, SNRPA1, SNRPD1, SNRPD3, SNRPE, SNW1, SNX12, SNX2, SPEN, SPRR1B, SPTAN1, SPTBN1, SREK1, SRP54, SRP68, SRP72,
SRRM1, SRRM2, SRSF1, SRSF2, SRSF4, SRSF5, SRSF7, SSR1, SSUH2, STAB1, STAG2, STAT3, STK24, SUGT1, SUMO1, SUPT16H, SYMPK, SYNGAP1, TAF15, TAF5L, TANC2, TARDBP, TBC1D4, TBL1XR1, TCOF1,
TCP1, TERF2, TERF2IP, TEX10, THAP1, THOC6, THRAP3, TIAL1, TK1, TLN1, TLN2, TMOD3, TMPO, TNFAIP2, TNPO1, TNPO3, TOGARAM1, TP53, TPR, TPX2, TRA2A, TRA2B, TRAP1, TRIM21, TRIM24,
TRIM28, TRIP13, TRMT1L, TRRAP, TRUB1, TSG101, TSPYL1, TTLL12, TUBA1C, TUBA4A, TUBB, TUBB4B, TUBG1, TUBGCP2, TUBGCP3, TUBGCP4, TWF1, U2AF1, U2AF2, U2SURP, UBA5, UBC, UBE2M, UBE2N, UBE2O,
UBE2S, UBL4A, UBN1, UBR5, UCHL5, UMPS, UNC45A, UPF1, UPF2, USO1, USP10, USP24, USP39, USP7, USP9X, VIM, VPS33A, VPS33B, VPS36, VPS51, WDR18, WDR33, WDR62, WRNIP1, XPO5,
XRN2, YEATS4, YLPM1, YWHAE, ZBTB7C, ZC3HC1, ZNF282, ZNF638

Gene set: LRRC1
leucine rich repeat containing 1.  (NCBI Entrez Gene Database, 55227)
Link: http://www.ncbi.nlm.nih.gov/gene/55227
